Organism: Mus musculus
Source: miEAA, NPInter mature

microRNAs (1):
- mmu-miR-1969

microRNA set: Dhtkd1
